Marie type ataxia
Homo sapiens, Enrichr library Rare Diseases GeneRIF Gene Lists

Set type: genes associated with a disease
Resource: https://www.ncbi.nlm.nih.gov/gene/about-generif

Genes (23):
GBA2, ATN1, HTT, ATR, SLC2A1, CACNA1G, ANO10, ELOVL5, TGM6, SACS, POLG, SLC25A46, GJB1, FMR1, FXN, ATXN2, PNPLA6, ATXN1, GAN, SURF1, ATXN8OS, PRPS1, LMNA
